# GO0031369 translation initiation factor binding

Organism: Homo sapiens
Source: miEAA, miRWalk GO mature

microRNAs (33):
hsa-miR-484, hsa-miR-421, hsa-miR-18a-3p, hsa-miR-192-5p, hsa-miR-16-5p, hsa-miR-181a-5p, hsa-miR-124-3p, hsa-miR-505-5p, hsa-miR-125b-5p, hsa-miR-760, hsa-miR-27b-3p, hsa-miR-335-5p, hsa-miR-155-5p, hsa-miR-26a-5p, hsa-let-7a-5p, hsa-miR-92b-3p, hsa-miR-1301-3p, hsa-miR-27a-3p, hsa-let-7b, hsa-miR-26b-5p, hsa-miR-130b-5p, hsa-miR-21-5p, hsa-let-7b-5p, hsa-miR-629-3p, hsa-miR-125a-5p,
hsa-miR-196a-5p, hsa-miR-92a-3p, hsa-let-7c-5p, hsa-miR-221-3p, hsa-miR-99a-5p, hsa-miR-128-3p, hsa-miR-30a-5p, hsa-miR-215-5p
